Disease: tuberous sclerosis complex
Species: Homo sapiens
Database: GenCC gene-disease validity submissions
Identifier: MONDO:0019341

Genes (2):
- TSC1 (TSC complex subunit 1): supportive (autosomal dominant, Orphanet) PMID:20301399
- TSC2 (TSC complex subunit 2): supportive (autosomal dominant, Orphanet) PMID:20301399
